# mecamylamine

Organism: Homo sapiens
Source: DrugCentral

Targets (9):
- CHRNA1 (cholinergic receptor nicotinic alpha 1 subunit): blocker; pIC50 5.82; ion channel
- CHRNA2 (cholinergic receptor nicotinic alpha 2 subunit): pIC50 5.51; ion channel
- CHRNA3 (cholinergic receptor nicotinic alpha 3 subunit): negative allosteric modulator; mechanism of action; pKi 6.222; ion channel
- CHRNA4 (cholinergic receptor nicotinic alpha 4 subunit): pKi 5.602; ion channel
- CHRNA6 (cholinergic receptor nicotinic alpha 6 subunit): pIC50 4.96; ion channel
- CHRNA7 (cholinergic receptor nicotinic alpha 7 subunit): pKi 5.161; ion channel
- CHRNB2 (cholinergic receptor nicotinic beta 2 subunit): pKi 5.602; ion channel
- CHRNB3 (cholinergic receptor nicotinic beta 3 subunit): pIC50 4.96; ion channel
- CHRNB4 (cholinergic receptor nicotinic beta 4 subunit): pIC50 5.51; ion channel
